# Cbx1 (chromobox 1)

Organism: Mus musculus
Source: TFLink, small- and large-scale evidence

Targets (8):
Abcc9 Dux Gm21083 Gm7324 Golga2 Lrrd1 Sfi1 Wdr47
